Gene list: C32
Species: Homo sapiens
Database: Harmonizome dataset COSMIC Cell Line Gene CNV Profiles
Set type: cell line
Association: gene-cell line associations by copy number variation of gene across cell lines
Measurement: copy number variation by microarray

High copy number (475):
ZNF281, LINC00862, STRIP2, SMKR1, KIF14, DDX59, AHCYL2, FLNC, ZC3HC1, OPN1SW, MIR4468, DENND2A, ZC3HAV1L, CPA2, CLEC2L, PRRT4, CCDC136, TNPO3, RBM28, LOC100129148, CPA1, NDUFB2, RNA5SP244, LUC7L2, FMC1,
KLHDC10, CPA4, CPA5, LOC100130880, IRF5, IMPDH1, MIR182, TPI1P2, HILPDA, MIR96, TSPAN33, ADCK2, NRF1, AKR1D1, TRIM24, HIPK2, RAB19, TBXAS1, TMEM209, MKRN1, MIR183, NDUFB2-AS1, KLRG2, FMC1-LUC7L2, SLC37A3,
PARP12, NR5A2, KCP, CAMSAP2, UBN2, SVOPL, ATP6V1F, CALU, GPR25, LOC407835, SMO, IFT56, METTL2B, UBE2H, SSMEM1, GARIN1B, ZC3HAV1, LOC100130705, GARIN1A, MGC27345, MEST, MESTIT1, LOC646268, IFI16, MIR4654,
MIR556, PYHIN1, CFAP126, DUSP23, SPATA46, SDHC, OR10J3, OR10J5, CRP, APCS, FCER1A, CADM3, KIRREL1, MIR335, COPG2, FCGR2A, TSGA13, HSPA6, DDR2, OLFML2B, VSIG8, PODXL, TAGLN2, C1orf226, FCRL6,
AIM2, CEP41, DUSP12, PLXNA4, MPZ, SLAMF8, OR10J1, RPL31P11, SH2D1B, FCRLA, FCRLB, NOS1AP, SNHG28, MIR5187, UHMK1, TOMM40L, FAM131B, KCNJ9, FAM180A, ATP1A2, TRPV5, CD5L, CD1C, PRSS58, APOA2,
BPGM, ATF6, EPHB6, CD1A, CLCN1, UAP1, LOC93432, TAS2R41, CALD1, TMEM140, FCRL5, BRAF, TAS2R40, STMP1, AGBL3, CD1D, STRA8, KCNJ10, CLEC5A, CD1B, CYREN, CD1E, CASP2, TRPV6, OR10T2,
IGSF8, FCRL4, SOFU1, SLC35B4, IGSF9, TMEM178B, OR10K1, OR10K2, GSTK1, MOXD2P, EPHA1, MIR29A, AKR1B1, SLAMF7, SLAMF9, TMEM139, OR6K6, OR6K2, FCRL3, FCRL2, FCRL1, OR6N2, OR6N1, FCER1G, TAS2R60,
OR6V1, MGAM, SPTA1, LOC653739, MNDA, WEE2-AS1, DENND11, PCP4L1, MRPS33, PRSS37, OR10X1, WDR91, MKLN1, CNOT4, MIR592, OR9A2, OR9A4, AGK, SLC13A4, OR6P1, ZYX, NDUFS2, KLF14, AKR1B10, TAS2R38,
TAS2R3, TAS2R5, TAS2R4, WEE2, PIGM, KEL, MIR29B1, OR6W1P, OR10R2, CD48, SSBP1, OR6K3, NR1I3, OR10Z1, NUP205, NHLH1, SLAMF1, TAS2R16, LOC349160, IQUB, PEA15, CASQ1, ASB15, LMOD2, DCAF8,
HYAL6P, NDUFA5, LUZP6, SPAM1, HYAL4, WASL, SLC13A1, LOC154872, PEX19, POT1, CHRM2, ATP1A4, CHCHD3, TMEM229A, MIR490, FAM185A, ARMC10, SLAMF6, LHFPL3-AS1, LHFPL3-AS2, SRPK2, VANGL2, FEZF1-AS1, GPR37, COPA,
PNPLA8, ATXN7L1, THAP5, NCSTN, NAMPT, DLD, SYPL1, RNF133, FBXL13, NRCAM, LRRC17, PUS7, SUMO1P3, CD84, DPY19L2P2, RINT1, FEZF1, CDHR3, EPHA1-AS1, CTAGE15, PTPRZ1, EFCAB10, LAMB1, RNF148, CADPS2,
LAMB4, SLC26A3, SLC26A4-AS1, ORC5, RELN, DNAJB9, CBLL1, GPR22, COG5, DUS4L, SLC26A4, SLC26A5, RPL19P12, HBP1, BCAP29, DNAJC2, PMPCB, FAM3C, NAPEPLD, WNT16, KMT2E, PSMC2, PPP1R3A, CCDC71L, PRKAR2B,
PIK3CG, LHFPL3, LINC02903, TMEM168, EIF3IP1, MIR3666, ING3, TSPAN12, SAMTOR, GPR85, LSMEM1, CPED1, MDFIC, IFRD1, FOXP2, ZNF277, KCND2, HEPACAM2, SEM1, ANKRD7, NAA38, GNG11, BET1, TFPI2, LOC100506136,
GNGT1, PDK4, PON1, SLC25A13, DLX6-AS1, DYNC1I1, DLX5, CASD1, DLX6, PEG10, ASB4, MIR4652, PON3, VPS50, COL1A2, TES, TFEC, SGCE, TAC1, SDHAF3, PON2, CFTR, ASZ1, CALCR, MIR653,
MIR489, ST7-OT3, WNT2, CAV2, CTTNBP2, PPP1R9A, CAV1, ST7-AS2, ST7, ST7-AS1, ST7-OT4, CAPZA2, MET, SNORA25, ATP6V1G3, PTPRC, NEK7, UCHL5, RNU6-72P, TPR, RNF2, RGS1, RGS2, MIR548F1, PTGS2,
TRMT1L, IVNS1ABP, MIR1278, NIBAN1, OCLM, ODR4, RGS13, PRG4, GLRX2, HMCN1, SWT1, PDC, RO60, MIR181B1, MIR181A1HG, MIR181A1, CDC73, PLA2G4A, RGS18, B3GALT2, RGS21, CREB3L2, ATP6V0A4, KIAA1549, LOC440704,
TMEM213, CFHR1, CFHR3, PRSS1, FCGR2B, HSPA7, FCGR3B, GALNT11, FCGR2C, GALNTL5, MTRNR2L6, PTN, FCGR3A, ACTR3B, XRCC2, CUL1, DGKI, MIR548T, EZH2, C7orf33, KMT2C, CFHR4, CDR3, DPP6, TRB,
PIP, OR6Y1, F13B, EXOC4, MIR548F3, CFHR5, AKR1B15, LRGUK, CFHR2, TAS2R39, TRBV7-8, FABP5P3, MIR4735, ASPM, ARHGEF35, CFH, NOBOX, OR2A5, OR2F2, OR6B1, OR2A12, OR2A2, OR2A14, GRM8, OR2F1,
TPK1, OR2A25, RNU6-57P, OR2A1, CTAGE4, OR2A7, OR2A9P, ARHGEF34P, ARHGEF5, KCNT2, MIR548F4, AASS, CTAGE6, CNTNAP2, LOC154761, TCAF2, LRRN3, MIR548AQ, TCAF1, SNORD81, MIR548I4, IMMP2L, MIR548AR, DOCK4, MIR591

Low copy number (8):
MIR4678 MINPP1 NUTM2A-AS1 PAPSS2 ATAD1 CFL1P1 KLLN PTEN
